Disease: developmental and epileptic encephalopathy 69
Species: Mus musculus
Database: Alliance of Genome Resources disease annotations
Description: A developmental and epileptic encephalopathy characterized by early-onset refractory seizures, hypotonia, and profoundly impaired development that has material basis in heterozygous mutation in the CACNA1E gene on chromosome 1q25.3.
Identifier: DOID:0112205
Synonyms: CACNA1E-RELATED CONDITION; DEE69; early infantile epileptic encephalopathy 69; EIEE69
Parent terms: is a early infantile epileptic encephalopathy; is a autosomal dominant disease; is a developmental and epileptic encephalopathy
Evidence codes: IEA electronic annotation

Associated genes (1):
- Cacna1e (calcium channel, voltage-dependent, R type, alpha 1E subunit): implicated via orthology, IEA based on CACNA1E (Hsa)
